Curated Gene Ontology annotations of one organism
Evidence codes: EXP inferred from experiment

extracellular region (cellular component, GO:0005576)
- P0C250 (Contryphan-Lo): located in, EXP PMID:16945451; located in, EXP PMID:16387709
- A0A1P8NVU0 (Contryphan-Lo2): located in, EXP PMID:28152596

Organism: Conus buxeus loroisii
